# Desoxycorticosterone

Organism: Homo sapiens
Source: Harmonizome dataset CTD Gene-Chemical Interactions
Set type: chemical
Association: gene-chemical associations by manual literature curation
Measurement: association by literature curation

Genes (38):
PDGFB, TNF, SOD2, AR, TP53, PDGFA, CDH1, FABP3, VCAM1, EDNRA, CYBA, EP300, POMC, SOD1, NPPA, REN, SPP1, RAC1, EDN1, BAX, ACTA2, NOS3, CYP11B2, GAS6, EGF,
AGT, PPARA, IL6, CAT, NOX1, CCL2, GPX1, NR3C1, PTGS2, CYP11B1, XDH, NCF1, BCL2

Link: http://ctdbase.org/detail.go?type=chem&acc=D003900
